# Tbx21 (T-box 21)

Organism: Mus musculus
Source: ChIP-Atlas target genes
Method: ChIP-seq peaks within 1 kb of the transcription start site, averaged over public experiments; at most 1,000 genes are listed

Genes ranked by mean peak score (1000):
Sspn, Asmt, Dhrs9, Nfat5, Bhlhe40, Dock2, Prpf40a, Arl6ip6, Nol8, Cenpp, Soat2, Atxn2l, Lysmd3, Smc5, Iqch, Aagab, Mia2, Kdm5b, Ptcd2, Mrps27, Il2rb, Cnot6, Dlg4, Kat6a, Por,
Calm3, Calm2, Nfyb, Pip5k1c, Sod2, Raly, Akirin1, Fus, Ifit3b, Mmachc, Ccdc163, H2az1, Hace1, Diaph1, Ist1, Madd, Lrig1, Oga, Tmem134, Aip, Apobr, Isca1, Rita1, Ddx54, Rps29,
Bard1, Bzw1, Usp31, Tes, Cltc, Kcnn4, Gaa, Slc35b4, Lrpprc, Dlst, Pik3r3, Kcnab2, Them6, Ifng, Cdiptos, Cdipt, Amz2, Nphp4, Lnpep, Ube2b, Rbm25, Arsb, Tigd5, Eef1d, Map7d1,
Srxn1, Ccng2, Il15ra, Ppm1l, Pxk, Phrf1, Prkdc, Mcm4, Frg2f1, Foxj3, Abhd18, Rgcc, Cfap77, Taf15, Atxn7l2, Oasl1, Psip1, Kbtbd7, Dnmt1, Necap1, Qtman, Frat2, Runx1, Tst, Mpst,
Cd164, Wasf2, Ncbp3, Dedd2, Stat3, Cmc2, Cenpn, Creb1, Frat1, Rnps1, Myl12a, Hdac2, Zfp560, Vps51, Zfp62, Dohh, Spty2d1, Aldh4a1, Wdr82, Mlst8, Zcwpw2, Azi2, Trip13, Brd9, Slbp,
Septin11, Tada3, Arpc4, Smc3, Ptdss1, Mterf3, Kcnk7, Dut, Tex14, Ss18, Il12rb2, Faf1, Noct, Asah1, Uchl3, Atg16l2, Trp53rka, Rel, Aacs, Ndufb1, Cpsf2, Tmem260, Fbxo33, Eed, Chit1,
Wasl, Uros, Bccip, Ankrd13a, Gbp4, Gnb2, Ifit3, Uspl1, Flcn, Golga7, Sh2d2a, Dgat2, Jmjd7, Polg, Vps26c, Zfp219, Atg12, Ap3s1, Ndst2, Mob4, Tcp11l2, Gzmb, D2hgdh, Rmnd5a, Pafah2,
Afmid, Atg101, Selenow, Thoc1, Rubcn, Cep120, Fyttd1, Prkci, Galnt10, Cd28, Rapgef6, Tpm3, Slc35e2, Rhbdd3, Ewsr1, Cspp1, Cops5, Cpsf6, Rpl22, Ptprf, Shisa5, Rnasek, Abhd16a, Samd3, Etfrf1,
Dnai7, Gipc1, Rpn2, Psmd4, Mroh8, Frmd6, Srek1ip1, Cwc27, Csnk1g2, Mtmr14, Pxylp1, Polr1g, Pikfyve, Idh1, Tspan4, Polr2l, Fam53c, Brat1, Uchl5, Ro60, Pilrb1, Sult2b1, Cenpu, Per2, Ylpm1,
Bcl2a1d, Klrc2, Sos2, Mpp7, Zfp41, Spg7, Crem, Hibch, Atrnl1, Arf3, Cmtm6, Mis18bp1, Ldlrad4, Oxr1, Cep55, Rps16, Rpl27, Slc3a2, Rab6a, Hspbp1, Tcp1, Mrpl18, Setx, Cdt1, Eapp,
Dhx33, Ilf3, Slc25a51, Hnrnpa3, Nup54, Tbc1d17, Akt1s1, Cox7a2, Ksr1, Klrc3, Tmem65, Wdfy2, Tbc1d14, A130010J15Rik, Cst7, Rsl1d1, Otulinl, Vps18, Tpp2, Psmd7, Xrn1, Nkg7, Ap1g1, Mphosph10, Mcee,
Mblac1, Luc7l2, Kdm2b, Polr2a, Kbtbd6, Pknox1, Sigmar1, Tatdn2, Pgk1, Sppl3, D16Ertd472e, Ptpn22, Ddx21, Harbi1, Atg13, Ano10, Bcl2a1b, Lsg1, Sesn2, Vkorc1l1, Polr1a, Stat1, Rbm39, Hsd11b1, H2-K1,
Fam227a, Cby1, Marchf6, Mfsd8, Usf3, Hspa8, Rpl3, Ttc14, Arpc2, Sypl1, Zfp652, Ypel5, Slc9a1, Lpxn, Hyal2, Htra2, Ptcd3, Dnajc10, Ncald, S100a3, Rad51c, Prdm10, Tmem59, Tceanc2, Proser1,
Nhlrc3, Rpl19, Nus1, Stard10, Ndufv1, Get3, Cyb5r3, Stx11, Inpp4a, Ss18l1, Psma7, Cdk4, Atf2, Hemgn, Nsun6, Pfdn4, Dynlt2a2, Dynlt2a3, Nudt9, Brpf1, Arl5b, Myl12b, Cdca7l, 2010315B03Rik, AI467606,
Pold3, Akt2, Zfp91, Smim14, Raf1, Sde2, Dhcr7, Srsf3, U2surp, Ccdc85c, Gpd2, Trap1, Runx3, Nadsyn1, Usp28, Nmral1, Mtrf1l, Irag2, Chmp7, Vcf1, Mtnap1, Hinfp, Limk1, Zfp677, Rap2c,
Prdm4, Ift172, Sp4, Rac2, Zc3h6, Mief1, Tedc1, Rsbn1, Il18rap, St6galnac4, Fkbp3, Gbp9, Ankrd46, Mknk2, Rbm19, Ptp4a2, Gorasp2, Eif4a1, Ppil3, Nif3l1, Klhl6, Paxip1, H2-M3, Trim37, Atp6v0c,
Med7, Fosl2, Cndp2, Pcbp2, Ddx20, Shprh, Rbm48, Pex1, Icos, Fos, Mterf1b, Morc3, Kansl3, Dclk1, Gimap7, Piezo1, Uqcrh, Lrrc41, Zfp607b, Scrib, Nedd9, P4hb, Slc39a9, Erh, Otub1,
Naa15, Cct5, Atpsckmt, Mat2a, Tmem170b, Fosl1, Ccdc97, Tcte3, Tigar, Nabp2, Xtbd1, Msh6, Kri1, Gspt1, Prf1, Ciao3, Eif5a, Atp8a1, Synj2, Osbpl8, Adnp, Nmt2, Dock10, Ddit3, Twf1,
Mtres1, Szt2, Med8, Casp8ap2, Arhgap45, Mbnl1, Utp3, Cdc6, Cln8, Guk1, Nme1, Klrk1, Lsm14b, Usp36, Tle1, Ahi1, Ppat, Paics, Flywch1, Lrif1, Acss2, Utp18, Mbtd1, Ttc21a, Myl6b,
Cdk12, Senp5, Cops4, Fyco1, Yif1b, Cln3, Oser1, Ift46, Magoh, Ndrg3, Tas1r1, Nol9, Ift140, Cramp1, Rangap1, Rab28, Bcl6, Ntmt1, Ifnar1, Fth1, Myo9b, Haus8, Birc5, Rffl, Nub1,
Eif3b, Nsmce1, Kdm3a, Hexim1, Npas4, Smc6, Gen1, Tnfaip1, Ift20, Rps6, Tinf2, Tax1bp1, Hipk1, Anapc11, Alyref, Cep152, Tut4, Mdc1, Jade2, Gpr18, Zmym6, Ephb2, Copg1, Ddx47, Atg16l1,
Tpr, Odr4, Itk, Eef1g, Isy1, Arih1, Ints1, Txndc16, Gpr137c, Arl2, Pierce2, Ccpg1, Rbbp6, Mob3a, Cherp, Rai1, Ermardl2, Uap1, Mettl4, E4f1, Cic, Birc3, Zfp113, Aldh3a2, Dnajc11,
Arhgap30, Zdhhc13, Egr2, Calm1, Polr2j, Gm13285, Irf9, Kdm4d, Il16, Nudt15, Zfp983, Irf2, Slc39a13, Adpgk, Stx18, Hdac1, Churc1, St8sia4, Maff, Ncapg2, Mpp4, Acyp1, Gm2a, Pithd1, Zfp473,
Vrk3, Hmg20a, Mterf1a, Zbtb8a, Atf7ip, Abhd11, Ep300, Tbc1d23, Fam53a, Afg1l, Tpst2, Cdip1, Tonsl, Ubr1, Dap3, Fhit, Tcf3, Impa2, Yipf1, Rhoq, Gm13290, Gm13289, Tfb2m, Cnst, Mlec,
Atf7, Timm13, Ermardl1, Cenpe, Hjurp, A730008H23Rik, Kdm2a, Zdhhc24, Septin6, Actn3, 1810030O07Rik, Fanci, Ripk2, Nucb1, Eps15, Chmp3, Smarcd1, Mettl25, Ccdc59, Tcf19, Cchcr1, Ap3d1, Ube3c, Dcaf11, Zscan2,
Ddx5, Arf4, Poc5, Psap, Isg15, Uvssa, Mrps11, Mrpl46, Emp1, Csnk1a1, Snrpd2, Qpctl, 2510039O18Rik, Prrg4, Dynlt1b, Prkag2, Ythdc1, Cd37, Dusp10, 1700056E22Rik, Vps28, Lmtk2, Sri, Prr14, Elmo2,
Exo5, B4galt1, Kbtbd3, Aasdhppt, Unk, Trip4, Txnl4b, Txlnb, Dhx38, Grcc10, Ccl27a, Nt5dc3, Pde7a, BC005537, Art2b, Wdr18, Ublcp1, Trp53rkb, Fam76a, Trappc9, Trpc4ap, Cds2, Axin1, Actr3, Gpbp1,
Uqcrq, Pabpc1, Ski, Psma1, Maco1, Nelfa, Tmem167b, Aff1, Pdap1, Bud31, Ttc41, Med23, Mapre2, Vopp1, Grap2, Thg1l, Syn1, Nktr, Eloa, Dnajb1, Zfp341, Dot1l, Lax1, Ppp1r15b, Zfp658,
Sh3glb1, Rpl37, Napa, Hps5, Gtf2h1, Tob1, Rap2b, Setd3, Pradc1, Cct7, Ccnk, Ift27, Gm10509, Prepl, Camkmt, Srsf9, Cep95, Ddx11, Wdr89, Arsg, Rpl21, Cfap97, Pip4k2b, Ranbp3, Med1,
Nopchap1, Kif21b, Wbp1l, Ubxn6, Nuf2, Lztfl1, Rbx1, Klhl21, Hspa4, Tpt1, Kif11, Or12j3, Dhdds, Taf10, Ssh2, Usp20, BC005624, Kifc1, Taf5, Zfp622, Miga2, Mtg1, Vangl2, Anapc5, Spc24,
Nudt18, Slc25a17, Ppp1r10, Opa3, Mrps18b, Sema6b, H4c3, Sh3gl1, Dpp9, Aff4, Lin54, Agfg2, Faim, Srrm2, Rab8a, Katnal1, Elk4, Hexim2, Icam1, Matcap1, Gid4, Inpp5k, Ube2f, Ptpre, Tut1,
Spring1, Rnft2, Mrpl17, Slc25a32, Map9, Dcaf13, Sfswap, Fdps, Pogk, Gtf2ird2, Izumo4, Zfp719, Ubac2, Hsp90b1, Zfpm1, Snrnp35, Zfp317, Adprs, Gpatch4, Ermard, Tmub2, Ppp1r7, Pask, Pim1, Cep85,
Klhdc8b, Ccdc71, 6430548M08Rik, Ikzf5, Acadsb, Zfp180, Suco, Atp2b1, Zc3h15, Khdc4, Manf, Supt20, Tuba1b, Vamp3, Dhx8, Scaf8, Gins3, Cyld, Usp3, Prpf18, Pigo, Matr3, Usp12, Sugct, Mplkip,
Hyls1, Ralgapb, Trp53, Ercc1, Septin1, Haspin, Pcid2, Cul4a, Polr3f, Dzank1, Qtrt2, Ccdc191, Bbs12, Aaas, Gpn3, Fam216a, Pnn, Prr14l, Cul2, Wiz, Lrp11, Supt5, Itgb3bp, Efcab7, Hnrnpf,
Ngdn, Rnf113a2, Prpf38a, Orc1, Ubald1, Steep1, Ccnt2, Capn10, Ctsc, Epg5, Zup1, Pitrm1, Slc35a5, Dynlt1f, Dynlt1c, Atg3, Irf8, Yif1a, Dcp1a, Calr, Runx2, Nagk, Oacyl, Erlin2, Eif4b,
Psmb2, Ndufs7, Gabarap, Klra1, Tomm22, Scaf1, Tbccd1, Dnajb11, Dnajc14, Bzw2, Ankmy2, Ccdc107, Usp5, Lcmt1, Pex39, Parp6, Npat, Cnep1r1, Atm, Rfx3, Trim41, Ncr1, Qtgal, Gfod1, Tcf25,
Ddx55, Dennd6b, Ptpn4, Nabp1, Med6, BC029722, Rab40c, Stag1, Limk2, Cdk16, Slc35a1, Mcoln1, H1f4, Alyref2, Rassf1, H3c6, Mlf2, Arhgap35, Rab14, Pou2af1, Psmd3, Herc3, Taf11, Ormdl3, Anks1,
Sf3b2, Gbp8, Afg2a, Nudt6, Zfp446, Cabcoco1, Ppp2r5e, Ifrd2, Rwdd1, Ndufs8, Sap30bp, Recql5, Klhl18, Kif9, Zfp367, Sap30, Lims1, Mmaa, Nop14, H2-T24, H2-Q10, Grk4, Tecpr2, Spsb3, Nubp2,
Cinp, Adcy7, Chaf1b, Cdc34, Spop, Prkab1, Smpd1, Hnrnph1, Mrpl40, Hira, Cstf2t, Arrdc2, Chordc1, Gm13288, Sytl3, Tiam1, Pcnp, Macrod2, Kpna3, Hap1, Dennd5a, Hscb, Chek2, Rabggta, Peak1,
Tmem198b, Nrg4, Nup62, Il4i1b, Atf5, Zap70, Srd5a1, Nsun2, Wdr90, Tubg1, Retreg3, Phf13, Ccdc61, Stat5a, Nr4a1, Mctp2, Racgap1, Tor1aip2, Dnpep, Azin1, Ap2m1, Zfp87, Smg7, Eif3j2, Eif3j1
